# PMC2612938__F2

Organism: Homo sapiens
Source: Harmonizome dataset PFOCR Pathway Figure Associations 2023
Set type: pathway

Pathways by which Mgrn1-mediated ubiquitination could modulate melanocortin receptor regulation of pigment production and energy metabolism (Pathway Figure Optical Character Recognition, )

Genes (7):
- AGRP (agouti related neuropeptide)
- ATM (ATM serine/threonine kinase)
- ATRN (attractin)
- MC1R (melanocortin 1 receptor)
- MC3R (melanocortin 3 receptor)
- MC4R (melanocortin 4 receptor)
- MGRN1 (mahogunin ring finger 1)

Study: PMC2612938
Link: https://pfocr.wikipathways.org/figures/PMC2612938__F2.html
